Organism: Homo sapiens
Source: Human Phenotype Ontology gene annotations

Genes with this phenotype in their diseases (3):
- KDM6A (lysine demethylase 6A): Kabuki syndrome 1 (OMIM:147920, 1/1)
- KMT2D (lysine methyltransferase 2D): Kabuki syndrome 1 (OMIM:147920, 1/1)
- SFTPC (surfactant protein C): surfactant metabolism dysfunction, pulmonary, 2 (OMIM:610913, 1/1)

Phenotype: Type II pneumocyte hyperplasia
Increase in the number of type II pneumocytes.
Identifier: HP:0033328
Parent terms: is a Abnormal alveolar type II pneumocyte morphology
